Organism: Homo sapiens
Source: Harmonizome dataset Kinase Library Tyrosine Kinome Atlas
Set type: kinase
Association: substrate-kinase associations from high-thorughput and low-thoroughput phosphoproteomics data
Measurement: protein expression by mass spectrometry

Genes (100):
- OPHN1 (oligophrenin 1)
- CEP89 (centrosomal protein 89)
- GTF2E1 (general transcription factor IIE subunit 1)
- SRCIN1 (SRC kinase signaling inhibitor 1)
- LILRB1 (leukocyte immunoglobulin like receptor B1)
- CHD2 (chromodomain helicase DNA binding protein 2)
- RFTN1 (raftlin, lipid raft linker 1)
- JUN (Jun proto-oncogene, AP-1 transcription factor subunit)
- NR1D1 (nuclear receptor subfamily 1 group D member 1)
- PREB (prolactin regulatory element binding)
- TPX2 (TPX2 microtubule nucleation factor)
- RPL36AL (ribosomal protein L36a like)
- CLEC12B (C-type lectin domain family 12 member B)
- SIN3A (SIN3 transcription regulator family member A)
- ARHGEF15 (Rho guanine nucleotide exchange factor 15)
- SLC6A8 (solute carrier family 6 member 8)
- LOC102725035 (leukocyte immunoglobulin-like receptor subfamily B member 3)
- LILRB2 (leukocyte immunoglobulin like receptor B2)
- ZCCHC3 (zinc finger CCHC-type containing 3)
- RFC5 (replication factor C subunit 5)
- KLC3 (kinesin light chain 3)
- PILRA (paired immunoglobin like type 2 receptor alpha)
- STX17 (syntaxin 17)
- MILR1 (mast cell immunoglobulin like receptor 1)
- SMG8 (SMG8 nonsense mediated mRNA decay factor)
- PRPS2 (phosphoribosyl pyrophosphate synthetase 2)
- NDUFB5 (NADH:ubiquinone oxidoreductase subunit B5)
- GSR (glutathione-disulfide reductase)
- DHX30 (DExH-box helicase 30)
- HCFC2 (host cell factor C2)
- PRPS1 (phosphoribosyl pyrophosphate synthetase 1)
- FCRL6 (Fc receptor like 6)
- BRIX1 (biogenesis of ribosomes BRX1)
- DAB1 (DAB adaptor protein 1)
- MPZL1 (myelin protein zero like 1)
- RRN3 (RNA polymerase I transcription factor RRN3)
- DOK4 (docking protein 4)
- TULP4 (TUB like protein 4)
- NUMA1 (nuclear mitotic apparatus protein 1)
- EXPH5 (exophilin 5)
- GIMAP4 (GTPase, IMAP family member 4)
- DNAJC2 (DnaJ heat shock protein family (Hsp40) member C2)
- SVBP (small vasohibin binding protein)
- NCKAP5 (NCK associated protein 5)
- F11R (F11 receptor)
- VASP (vasodilator stimulated phosphoprotein)
- MAP3K3 (mitogen-activated protein kinase kinase kinase 3)
- PPP1R11 (protein phosphatase 1 regulatory inhibitor subunit 11)
- DAPP1 (dual adaptor of phosphotyrosine and 3-phosphoinositides 1)
- SLC39A3 (solute carrier family 39 member 3)
- TRAF3IP2 (TRAF3 interacting protein 2)
- TBL1XR1 (TBL1X/Y related 1)
- TIMP2 (TIMP metallopeptidase inhibitor 2)
- BTLA (B and T lymphocyte associated)
- CRMP1 (collapsin response mediator protein 1)
- FCMR (Fc mu receptor)
- N4BP3 (NEDD4 binding protein 3)
- EIF3B (eukaryotic translation initiation factor 3 subunit B)
- HNRNPA0 (heterogeneous nuclear ribonucleoprotein A0)
- CSNK2A2 (casein kinase 2 alpha 2)
- RPS16 (ribosomal protein S16)
- DOK3 (docking protein 3)
- KATNB1 (katanin regulatory subunit B1)
- ZNF512 (zinc finger protein 512)
- NOL10 (nucleolar protein 10)
- NCAPG (non-SMC condensin I complex subunit G)
- PARD6B (par-6 family cell polarity regulator beta)
- RRM1 (ribonucleotide reductase catalytic subunit M1)
- ACBD3 (acyl-CoA binding domain containing 3)
- RABGAP1L (RAB GTPase activating protein 1 like)
- PLPP2 (phospholipid phosphatase 2)
- PBX2 (PBX homeobox 2)
- CDK15 (cyclin dependent kinase 15)
- CDK14 (cyclin dependent kinase 14)
- TEX2 (testis expressed 2)
- POP4 (POP4 ribonuclease P/MRP subunit)
- AHSA1 (activator of HSP90 ATPase activity 1)
- HDAC5 (histone deacetylase 5)
- RGS10 (regulator of G protein signaling 10)
- DNAJB4 (DnaJ heat shock protein family (Hsp40) member B4)
- RTN3 (reticulon 3)
- FES (FES proto-oncogene, tyrosine kinase)
- MCC (MCC regulator of Wnt signaling pathway)
- PPBP (pro-platelet basic protein)
- UBASH3A (ubiquitin associated and SH3 domain containing A)
- BYSL (bystin like)
- MKNK1 (MAPK interacting serine/threonine kinase 1)
- PXN (paxillin)
- ORAI1 (ORAI calcium release-activated calcium modulator 1)
- LAIR1 (leukocyte associated immunoglobulin like receptor 1)
- SRSF9 (serine and arginine rich splicing factor 9)
- SIPA1L1 (signal induced proliferation associated 1 like 1)
- CPLANE1 (ciliogenesis and planar polarity effector complex subunit 1)
- ZC3HAV1L (ZC3HAV1 like)
- ATP2A1 (ATPase sarcoplasmic/endoplasmic reticulum Ca2+ transporting 1)
- CD300A (CD300a molecule)
- CCT8 (chaperonin containing TCP1 subunit 8)
- FHIT (fragile histidine triad diadenosine triphosphatase)
- KAT2B (lysine acetyltransferase 2B)
- LATS2 (large tumor suppressor kinase 2)

Gene set: ABL
